Organism: Drosophila melanogaster
Source: Gene Ontology annotations
Aspect: biological process
Evidence codes: IBA biological aspect of ancestor; IDA direct assay; IEA electronic annotation; IGI genetic interaction; IMP mutant phenotype; NAS non-traceable author statement

Genes annotated directly (46):
- Abi (Abelson interacting protein): involved in, IGI with Abl PMID:19675132
- Ank2 (Ankyrin 2): involved in, IMP PMID:18439405; IMP PMID:18439406
- atl (atlastin): involved in, IMP PMID:19341724
- beag (beag): involved in, IMP PMID:22593074
- beta4GalNAcTA (beta1,4-N-acetylgalactosaminyltransferase A): involved in, IMP PMID:17151241
- C1GalTA (Core 1 Galactosyltransferase A): involved in, IMP PMID:26896591
- CaMKII (Calcium/calmodulin-dependent protein kinase II): involved in, NAS PMID:11715043
- CCKLR-17D1 (Cholecystokinin-like receptor at 17D1): involved in, IMP PMID:22331845
- cmpy (crimpy): involved in, IMP PMID:21750037
- CrebB (Cyclic-AMP response element binding protein B): involved in, IMP PMID:22331845
- Cul5 (Cullin 5): involved in, IMP PMID:15712282
- dlp (dally-like): involved in, IMP PMID:16476662
- Dsk (Drosulfakinin): involved in, IMP PMID:22331845
- Fas2 (Fasciclin 2): involved in, IMP PMID:16055111; IMP PMID:22593074
- Fmr1 (Fragile X messenger ribonucleoprotein 1): involved in, IMP PMID:18354025
- Frq1 (Frequenin 1): involved in, IMP PMID:17970740; IEA
- Frq2 (Frequenin 2): involved in, IMP PMID:17970740; IEA
- Gad1 (Glutamic acid decarboxylase 1): involved in, IMP PMID:10939332
- Galphas (G protein alpha subunit s): involved in, IMP PMID:15063169
- gbb (glass bottom boat): involved in, IMP PMID:21750037
- Gem3 (Gemin 3): involved in, IMP PMID:19023405
- Hem (HEM-protein): involved in, IMP PMID:15269173
- l(3)neo38 (lethal (3) neo38): involved in, IMP PMID:33171098
- Liprin-beta (Liprin-beta): involved in, IBA
- Lrrk (Leucine-rich repeat kinase): involved in, IMP PMID:21159966
- mGluR (metabotropic Glutamate Receptor): involved in, IMP PMID:15483129
- mir-34 (mir-34 stem loop): involved in, IMP PMID:32107390
- Nedd4 (Nedd4): involved in, IMP PMID:22110599
- Neto (Neuropilin and tolloid-like): involved in, IMP PMID:22499592; IMP PMID:25905467
- Nlg1 (Neuroligin 1): involved in, IMP PMID:20547130
- Nlg3 (Neuroligin 3): involved in, IMP PMID:25228693
- nsl1 (non-specific lethal 1): involved in, IMP PMID:20551180
- rg (rugose): involved in, IMP PMID:23100440
- rut (rutabaga): involved in, IMP PMID:22331845
- S6kII (Ribosomal protein S6 kinase II): involved in, IMP PMID:19160443
- sff (sugar-free frosting): involved in, IMP PMID:21205799
- SiaT (Sialyltransferase): involved in, IMP PMID:20445073
- Smn (survival motor neuron): involved in, IMP PMID:12783845; IMP PMID:18791638
- Smu1 (Smu1 spliceosomal factor): involved in, IMP PMID:22593074
- stj (straightjacket): involved in, IDA PMID:19820706
- Syx18 (Syntaxin 18): involved in, IMP PMID:17267557
- TBPH (TAR DNA-binding protein-43 homolog): involved in, IMP PMID:19379745
- unc-104 (uncoordinated-104): involved in, IMP PMID:17989365
- Vap33 (VAMP-associated protein 33kDa): involved in, IMP PMID:12160747; IMP PMID:17947296
- wit (wishful thinking): involved in, IMP PMID:11856528; IMP PMID:11856529; IMP PMID:14507784; IMP PMID:21750037
- wrd (well-rounded): involved in, IMP PMID:16957085

Further genes annotated to more specific terms (40):
- Nrx-1 (Neurexin 1)
- Syn (Synapsin)
- Imp (IGF-II mRNA-binding protein)
- DIP-kappa (Dpr-interacting protein kappa)
- sgg (shaggy)
- Efhc1.2 (EF-hand domain containing 1.2)
- Prosap (prosap)
- dlg1 (discs large 1)
- Elp3 (Elongator complex protein 3)
- Liprin-alpha (Liprin-alpha)
- Pdk1 (Phosphoinositide-dependent kinase 1)
- DIP-lambda (Dpr-interacting protein lambda)
- S6k (Ribosomal protein S6 kinase)
- cpx (complexin)
- wg (wingless)
- spin (spinster)
- sesB (stress-sensitive B)
- caz (cabeza)
- Efhc1.1 (EF-hand domain containing 1.1)
- Atg1 (Autophagy-related 1)
- BOD1 (Biorientation Defective 1)
- Exo70 (Exocyst 70)
- Nlg2 (Neuroligin 2)
- Atpalpha (Na pump alpha subunit)
- Ten-m (Tenascin major)
- cin (cinnamon)
- Ten-a (Tenascin accessory)
- jeb (jelly belly)
- ben (bendless)
- Jra (Jun-related antigen)
- dpr11 (defective proboscis extension response 11)
- Srpk79D (Serine-arginine protein kinase at 79D)
- DIP-gamma (Dpr-interacting protein gamma)
- par-1 (par-1)
- kay (kayak)
- Lar (Leukocyte-antigen-related-like)
- repo (reversed polarity)
- Lrp4 (LDL receptor related protein 4)
- LIMK1 (LIM domain kinase 1)
- stai (stathmin)

GO term: neuromuscular junction development
A process that is carried out at the cellular level which results in the assembly, arrangement of constituent parts, or disassembly of a neuromuscular junction.
Identifier: GO:0007528
Synonyms: neuromuscular junction organization
Parent terms: is a synapse organization
Child terms with annotated genes: establishment of synaptic specificity at neuromuscular junction (5); synaptic assembly at neuromuscular junction (39)
